Organism: Homo sapiens
Source: miEAA, GO Annotations indirect mature

microRNAs (213):
hsa-miR-4652-3p, hsa-miR-6811-3p, hsa-miR-1226-3p, hsa-miR-4793-5p, hsa-miR-4282, hsa-miR-520e-3p, hsa-miR-302a-3p, hsa-miR-6883-5p, hsa-miR-539-5p, hsa-miR-365b-3p, hsa-miR-192-3p, hsa-miR-519b-3p, hsa-miR-9-5p, hsa-miR-3200-3p, hsa-miR-26b-5p, hsa-miR-548c-3p, hsa-miR-3664-5p, hsa-miR-20b-3p, hsa-miR-520d-3p, hsa-miR-6795-5p, hsa-miR-335-5p, hsa-miR-623, hsa-miR-7157-5p, hsa-miR-223-5p, hsa-miR-4253,
hsa-miR-3686, hsa-miR-1908-5p, hsa-miR-153-5p, hsa-miR-3910, hsa-miR-7159-3p, hsa-miR-3977, hsa-miR-1244, hsa-miR-6773-3p, hsa-miR-126-5p, hsa-miR-485-5p, hsa-miR-561-3p, hsa-miR-129-5p, hsa-miR-301a-3p, hsa-miR-4295, hsa-miR-519e-3p, hsa-miR-3622b-5p, hsa-miR-1256, hsa-miR-124-3p, hsa-miR-4310, hsa-miR-942-5p, hsa-miR-3135b, hsa-miR-6870-5p, hsa-miR-577, hsa-miR-515-3p, hsa-miR-6816-5p,
hsa-miR-6514-3p, hsa-let-7b-5p, hsa-miR-7855-5p, hsa-miR-1249-5p, hsa-miR-7-5p, hsa-miR-4697-5p, hsa-miR-187-5p, hsa-miR-155-5p, hsa-miR-650, hsa-miR-15a-5p, hsa-miR-5681a, hsa-miR-6879-3p, hsa-miR-215-3p, hsa-miR-6787-3p, hsa-miR-10a-5p, hsa-miR-4728-5p, hsa-miR-1250-3p, hsa-miR-6785-5p, hsa-miR-636, hsa-miR-1909-5p, hsa-miR-454-3p, hsa-miR-6787-5p, hsa-miR-4482-3p, hsa-miR-3180, hsa-miR-4289,
hsa-miR-5584-5p, hsa-miR-6499-3p, hsa-miR-221-3p, hsa-miR-6862-5p, hsa-miR-130a-3p, hsa-miR-204-5p, hsa-miR-520f-3p, hsa-miR-4325, hsa-miR-6513-3p, hsa-miR-143-5p, hsa-miR-7109-5p, hsa-miR-519c-3p, hsa-miR-6515-5p, hsa-miR-2113, hsa-miR-6825-5p, hsa-miR-491-3p, hsa-miR-140-5p, hsa-miR-6884-5p, hsa-miR-4704-3p, hsa-miR-5692a, hsa-miR-30c-5p, hsa-miR-496, hsa-miR-30e-5p, hsa-miR-3145-5p, hsa-miR-5698,
hsa-miR-301b-3p, hsa-miR-6849-3p, hsa-miR-519a-3p, hsa-miR-16-5p, hsa-miR-183-5p, hsa-miR-130b-5p, hsa-miR-125b-2-3p, hsa-miR-512-3p, hsa-miR-222-3p, hsa-miR-6775-5p, hsa-miR-3666, hsa-miR-500b-3p, hsa-miR-324-5p, hsa-miR-497-5p, hsa-miR-6813-3p, hsa-miR-6887-3p, hsa-miR-548v, hsa-miR-944, hsa-miR-4443, hsa-miR-520b-3p, hsa-miR-302e, hsa-miR-424-5p, hsa-miR-33b-3p, hsa-miR-192-5p, hsa-miR-365a-3p,
hsa-miR-216b-5p, hsa-miR-1297, hsa-miR-3180-3p, hsa-miR-6868-3p, hsa-miR-520a-3p, hsa-miR-6797-5p, hsa-miR-6832-3p, hsa-miR-30a-5p, hsa-miR-2115-3p, hsa-miR-646, hsa-miR-4784, hsa-miR-141-5p, hsa-miR-130b-3p, hsa-miR-550a-3-5p, hsa-miR-432-5p, hsa-miR-15b-5p, hsa-miR-5585-3p, hsa-miR-4473, hsa-miR-7111-5p, hsa-miR-218-5p, hsa-miR-323a-3p, hsa-miR-6887-5p, hsa-miR-1271-3p, hsa-miR-3196, hsa-miR-302c-3p,
hsa-miR-3652, hsa-miR-4755-5p, hsa-miR-3714, hsa-miR-520c-3p, hsa-miR-4743-3p, hsa-miR-3612, hsa-miR-6838-5p, hsa-miR-30d-5p, hsa-miR-548e-5p, hsa-miR-6805-5p, hsa-miR-224-5p, hsa-miR-30b-5p, hsa-miR-4723-5p, hsa-miR-7977, hsa-miR-590-3p, hsa-miR-6739-5p, hsa-miR-3157-3p, hsa-miR-8087, hsa-miR-6504-3p, hsa-miR-4430, hsa-miR-1237-3p, hsa-miR-922, hsa-miR-504-3p, hsa-miR-340-5p, hsa-miR-18b-3p,
hsa-miR-216a-5p, hsa-miR-98-5p, hsa-miR-4749-3p, hsa-miR-4477b, hsa-miR-663a, hsa-miR-6847-3p, hsa-miR-4465, hsa-miR-4488, hsa-miR-211-5p, hsa-miR-550a-5p, hsa-miR-4710, hsa-miR-6844, hsa-miR-373-3p, hsa-miR-6512-3p, hsa-miR-302d-3p, hsa-miR-195-5p, hsa-miR-372-3p, hsa-miR-874-5p, hsa-miR-328-5p, hsa-miR-3150b-3p, hsa-miR-3153, hsa-miR-99b-3p, hsa-miR-214-5p, hsa-miR-5006-3p, hsa-miR-1237-5p,
hsa-miR-5690, hsa-miR-506-3p, hsa-miR-6885-5p, hsa-miR-122-5p, hsa-miR-6733-5p, hsa-miR-3137, hsa-miR-5190, hsa-miR-26a-5p, hsa-miR-3611, hsa-miR-149-3p, hsa-miR-302b-3p, hsa-miR-6720-5p, hsa-miR-651-3p

microRNA set: protein O-linked glycosylation via serine (GO:0018242)
